Organism: Mus musculus
Source: Mouse Genome Informatics, Mammalian Phenotype annotations of single-gene genotypes

Genes whose perturbation gives this phenotype (1):
- Il17ra (interleukin 17 receptor A): Il17ra<tm1Koll>/Il17ra<tm1Koll> PMID:18768888

Further genes annotated to more specific terms (45):
- Mmp9 (matrix metallopeptidase 9)
- Ccr6 (C-C motif chemokine receptor 6)
- Il1rl1 (interleukin 1 receptor-like 1)
- Stat6 (signal transducer and activator of transcription 6)
- Il17rb (interleukin 17 receptor B)
- Tnfsf11 (tumor necrosis factor (ligand) superfamily, member 11)
- Atf3 (activating transcription factor 3)
- Ifng (interferon gamma)
- Socs4 (suppressor of cytokine signaling 4)
- Tnfrsf21 (tumor necrosis factor receptor superfamily, member 21)
- Flg (filaggrin)
- Cd300lf (CD300 molecule like family member F)
- Ccl2 (C-C motif chemokine ligand 2)
- Tslp (thymic stromal lymphopoietin)
- Tnfsf13 (tumor necrosis factor (ligand) superfamily, member 13)
- Il13 (interleukin 13)
- Rnf128 (ring finger protein 128)
- Mefv (Mediterranean fever)
- Fyn (Fyn proto-oncogene, Src family tyrosine kinase)
- Ccr4 (C-C motif chemokine receptor 4)
- Il5 (interleukin 5)
- Gpr84 (G protein-coupled receptor 84)
- Bhlhe41 (basic helix-loop-helix family, member e41)
- Havcr1 (hepatitis A virus cellular receptor 1)
- Exph5 (exophilin 5)
- Il4 (interleukin 4)
- Prkcq (protein kinase C, theta)
- Gpr34 (G protein-coupled receptor 34)
- Fpr2 (formyl peptide receptor 2)
- Rgs16 (regulator of G-protein signaling 16)
- Rad50 (RAD50 double strand break repair protein)
- Tcra-J (T cell receptor alpha, joining region)
- Ccrl2 (C-C motif chemokine receptor-like 2)
- Hck (Hck proto-oncogene, Src family tyrosine kinase)
- Cish (cytokine inducible SH2-containing protein)
- Ctse (cathepsin E)
- Retnla (resistin like alpha)
- Nfatc2ip (nuclear factor of activated T cells, cytoplasmic, calcineurin dependent 2 interacting protein)
- Il25 (interleukin 25)
- Il4ra (interleukin 4 receptor, alpha)
- Hrh1 (histamine receptor H1)
- Icos (inducible T cell co-stimulator)
- Rsad2 (radical S-adenosyl methionine domain containing 2)
- Nfatc2 (nuclear factor of activated T cells, cytoplasmic, calcineurin dependent 2)
- Il17b (interleukin 17B)

Phenotype: abnormal interleukin-5 secretion
anomaly in the production or release of a cytokine that promotes differentiation and activation of eosinophils; it also triggers activated B-cells to differentiate into immunoglobulin-secreting cells
Identifier: MP:0008701
Synonyms: abnormal B-cell growth factor-II secretion; abnormal BCGF-II secretion; abnormal eosinophil differentiation factor secretion; abnormal IL-5 secretion; abnormal IL5 secretion; abnormal T-cell replacing factor secretion
Parent terms: is a abnormal interleukin secretion
Child terms with annotated genes: increased interleukin-5 secretion (25); decreased interleukin-5 secretion (24)
